Organism: Homo sapiens
Source: Enrichr library ARCHS4 TFs Coexp
Set type: genes whose expression correlates most with the named gene across public RNA-seq samples
Resource: http://amp.pharm.mssm.edu/archs4

Genes (299):
PA2G4, CIAO2A, CKS1B, TAF9, SRP19, CCDC18, NIP7, RPF2, CEBPZ, TRMT10C, TIMM8B, CENPK, MRPL57, EIF3M, RUVBL1, VRK1, SYNCRIP, AFG2A, CHEK1, NOP16, CCT6A, MRPL51, SF3B6, SNRPD1, RAD50,
MCM8, TIMM8A, DPY30, QTRT2, HSP90AB1, NDUFAB1, MPHOSPH10, AURKB, MRPL20, TMA7, RRP15, BCCIP, POU5F1B, NDUFS6, MAP7D3, TIPIN, PRPF40A, RP11-644F5.10, POLR1G, PAK1IP1, PTMA, BUB1, PINX1, FTLP2, EEF1E1,
EIF3J, CNIH4, BRIX1, NANOG, NPM1, SLTM, GEMIN6, LARP7, ILF2, RP11-85G20.1, RAN, NOC3L, RPP30, MAGOHB, DCUN1D5, DDX52, HNRNPA2B1, METAP2, PSMB2, THUMPD2, SNRPC, RFC4, RBX1, PPAT, MRPL39,
SERBP1, PUM3, FBXO5, HAUS1, NOL10, GINS2, CCT8, VRTN, LYAR, HMMR, SS18L2, ESF1, PSMD7, CENPW, SNRPB2, MND1, DIAPH3, OIP5, DEK, ATP5MK, CENPU, RFC3, TARS1, DPPA4, PSMD12,
RPL3P8, HELLS, RBM8A, PDCD5, CACYBP, SET, WDR43, SGO1, RTRAF, DDX27, MRPS23, TCP1, PFDN4, MIS18A, BOLA3, CCNA2, MRPS17, AK6, WDR12, MSTO2P, TIMCC, GTF3C6, PUS7, SLIRP, SKA3,
POP7, NOP58, HNRNPD, GLRX3, RP11-449H3.3, RPL39L, ATP5IF1, LSM6, MRPL13, ORC1, CENPN, MPHOSPH6, NME1, POLR3G, MMACHC, EXOSC8, TXNDC17, GPATCH4, MIX23, PSMD14, UQCRH, MCM10, RPL36A, PCNA, MSH2,
RAD51C, DDX46, KIF14, FAM133B, MRPS21, GAR1, METTL5, USP44, RPS7P5, EIF1AX, MRPL21, RSL1D1, SLC16A1, CCDC59, COA4, L1TD1, HSPE1, NOLC1, LSM3, EIF5B, SMC3, TERF1, LSM5, RPL13AP2, SMARCC1,
NASP, TRMT112, GNL2, RABEPK, KNOP1, PDCD10, MRPS15, MRPL3, SNRPD3, WDR75, KRR1, SNRPF, MRPL47, ASF1A, LLPH, EMG1, TGS1, GTF2F2, RP11-345J4.5, CIP2A, SMC4, MAD2L1, H2AZ1, ABCF1, MRPS18C,
PRR11, GGCT, SSBP1, SNRPE, LTV1, EIF2S2, RPF1, P2RX5-TAX1BP3, RNASEH1, RP11-240B13.2, TCERG1, PRPF38B, NOP10, PHAX, SNRPG, ABHD12B, AC127070.1, ZFP42, RPL22L1, ELOC, CCT5, MPV17L2, HSPD1, BMS1, PSMB6,
MALSU1, CHCHD1, NDUFS5, RPL26, CMSS1, EXO1, SRSF7, CTCFL, DNTTIP2, RP11-486M3.3, RBIS, POMP, TIMM17A, CDC123, SUMO1, SRSF10, PSMA2, SSB, GMNN, SCNM1, SEM1, LSM8, CDC26, PAICS, PSMB1,
SRRM1, CCT2, GTPBP4, RANBP1, LDHB, DHX33, PSMG1, POLR2F, CDC6, NHP2, NIFK, NDUFAF4, CLSPN, PSMA4, GTF2A2, NUDT15, PARPBP, PRDX1, TIMM10, EBNA1BP2, DKC1, PCLAF, MT-CO2, NUP37, TMA16,
MRPL32, KIF20B, DDX21, PSMA3, PRPF38A, SF3A3, TIMM13, RP1-37E16.12, ERVMER34-1, UCHL3, TOMM5, DDX18, CKS2, DCAF13, C11orf58, ENY2, NDUFAF2, POLR3K, TCOF1, SKA1, EXOSC3, UQCR10, ABRACL, SUMO2

Gene list: DNAJC2 human tf ARCHS4 coexpression
